azathioprine
Homo sapiens, DSigDB

Evidence: text mining of abstracts

Genes named with it (48):
- ABCA1 (ATP binding cassette subfamily A member 1): PMID 23635800, 24338571, 24338571, 24670805, 25021847
- ABCC4 (ATP binding cassette subfamily C member 4 (PEL blood group)): PMID 21803983, 23172266, 22050052, 20393862, 21590775, 24036158
- ACE (angiotensin I converting enzyme): PMID 20634300, 24322273, 22460183, 23957710, 21069676, 21891776
- ACHE (acetylcholinesterase (Yt blood group)): PMID 21815707, 22883288, 22057263, 24872217, 23117946, 24504626
- ALB (albumin): PMID 22219144, 22728632, 20975579, 22341488, 19798508, 21997967
- AQP4 (aquaporin 4): PMID 22218475, 24507536, 24129537, 24272588, 24637913
- BCL2 (BCL2 apoptosis regulator): PMID 22792456, 22366560, 20470373, 22040216, 21098876
- BTG3 (BTG anti-proliferation factor 3): PMID 19536546, 24677981, 21722606, 23213960, 23223705, 21194803
- CASP3 (caspase 3): PMID 23242249, 23600606, 22323498, 20863672, 23297519
- CD4 (CD4 molecule): PMID 24507034, 23792496, 21262174, 23508371, 20636462, 22685630
- CD8A (CD8 subunit alpha): PMID 21894011, 23792496, 22685630, 21401729, 20823796, 24638398
- CDT1 (chromatin licensing and DNA replication factor 1): PMID 19752884, 19752884, 20305320, 21054396, 21054396, 21050178
- CSF2 (colony stimulating factor 2): PMID 23622325, 21849033, 24377047, 24726720, 24964678, 23765510
- CSF3 (colony stimulating factor 3): PMID 20694498, 20445990, 21712851, 21712851, 22234764, 21244328
- CYP2C8 (cytochrome P450 family 2 subfamily C member 8): PMID 22616502, 23978487, 21844990, 21072544, 20596503, 20596503
- CYREN (cell cycle regulator of NHEJ): PMID 23024391, 20098956, 23794123, 24090762, 24828722, 23921512
- DDR2 (discoidin domain receptor tyrosine kinase 2): PMID 21920845, 20415827, 23117946, 20570929, 24117026
- EGFR (epidermal growth factor receptor): PMID 23635800, 22409531, 23982437, 20645524, 22257237
- F3 (coagulation factor III, tissue factor): PMID 21440745, 20186929, 21717725, 24380508, 24568115
- F9 (coagulation factor IX): PMID 20564510, 21711423, 23213960, 25052608, 21160949
- HBB (hemoglobin subunit beta): PMID 20583428, 23046238, 22054202, 20163203, 20216118, 21440745
- HLA-DRB5 (major histocompatibility complex, class II, DR beta 5): PMID 23152735, 19693669, 19693669, 20706819, 22797478, 24779671
- IFNA1 (interferon alpha 1): PMID 22225859, 23083770, 21122543, 22323498, 23744561
- IFNA17 (interferon alpha 17): PMID 20229137, 21819489, 23282233, 23771584, 23278107, 22202645
- IFNB1 (interferon beta 1): PMID 22910063, 20730302, 20837859, 20567960, 20445436, 23750424
- IL10 (interleukin 10): PMID 23337926, 22840925, 19939465, 24377047, 21401729, 24987977
- IL6 (interleukin 6): PMID 22044642, 23038967, 24377047, 21545711, 22202645, 22284606
- INS (insulin): PMID 23461501, 24490472, 24860856, 22310626, 24029252, 20235333
- ITPA (inosine triphosphatase): PMID 22560142, 21924996, 20367526, 20205660, 21961091, 23770441
- MPO (myeloperoxidase): PMID 19639322, 20453446, 19733946, 21221801, 20026017, 24839565
- MTOR (mechanistic target of rapamycin kinase): PMID 21094874, 21592231, 24685671, 21458889, 22664000, 21094840
- MTR (5-methyltetrahydrofolate-homocysteine methyltransferase): PMID 22910063, 23596782, 24462295, 21621809, 24507533, 20730302
- MTX1 (metaxin 1): PMID 24767205, 24387970, 21044434, 21044425, 24231065
- NUP214 (nucleoporin 214): PMID 24321304, 23960339, 20815124, 23953524, 22310626, 21911149
- PITX1 (paired like homeodomain 1): PMID 22537637, 23360085, 24828722, 21866491, 21883326, 23664620
- PLCB4 (phospholipase C beta 4): PMID 24419751, 23395584, 23984162, 23548825, 22112525, 24365496
- PLXNA3 (plexin A3): PMID 23242021, 20843153, 21681114, 21677600, 22490714
- PRDX2 (peroxiredoxin 2): PMID 21194368, 20735085, 20470373, 20583551, 23721823, 24864112
- PSC (Cholangitis, primary sclerosing): PMID 21339205, 22245961, 21402617, 23896954, 23329527, 22093323
- RHO (rhodopsin): PMID 23773637, 22624910, 24063599, 24272588, 22981522, 22699945
- SLC17A5 (solute carrier family 17 member 5): PMID 24482317, 23178709, 25021998, 23291020, 25021977, 20863672
- SLC7A1 (solute carrier family 7 member 1): PMID 20361156, 20947552, 20186929, 20186929, 20863672
- SP5 (Sp5 transcription factor): PMID 22458263, 22458263, 22458263, 21092132, 21092132, 21092132
- THM (thymoma): PMID 21640938, 22520357, 20166870, 21262174, 22007295, 24471489
- TNF (tumor necrosis factor): PMID 21445544, 22553396, 21865144, 22963773, 22508060, 23965717
- TP53 (tumor protein p53): PMID 22721392, 21943390, 21562035, 21050178, 20214599
- TPMT (thiopurine S-methyltransferase): PMID 22560142, 21122571, 21924996, 24121523, 20066544, 21819368
- XDH (xanthine dehydrogenase): PMID 23238820, 20205660, 22495427, 21323897, 23317929, 22941874
